small thoracic cage
Mus musculus, Mouse Genome Informatics, Mammalian Phenotype annotations of single-gene genotypes

reduced size of the bony and cartilaginous structure enclosing the thoracic cavity, consisting of the thoracic vertebrae, ribs, costal cartilages, and sternum

Identifier: MP:0010103
Synonyms: decreased thoracic cage size; reduced thoracic cage size; small rib cage; small ribcage; small thoracic basket
Parent terms: is a abnormal thoracic cage morphology

Genes whose perturbation gives this phenotype (22):
- can (cartilage anomaly): can/can PMID:5548212
- Ccp110 (centriolar coiled coil protein 110): Ccp110<tm1.2Asw>/Ccp110<tm1.2Asw> PMID:26965371
- Chst11 (carbohydrate sulfotransferase 11): Chst11<Gt(PT-1)1Wran>/Chst11<Gt(PT-1)1Wran> PMID:16079159
- Chuk (conserved helix-loop-helix ubiquitous kinase): Chuk<tm1Mka>/Chuk<tm1Mka> PMID:10195896
- Col2a1 (collagen, type II, alpha 1): Col2a1<Dmm>/Col2a1<Dmm> PMID:8989518; Col2a1<tm1(SOX9)Crm>/Col2a1<+> PMID:15132997
- Evc (EvC ciliary complex subunit 1): Evc<tm1Jago>/Evc<tm1Jago> PMID:17660199
- Fgfr3 (fibroblast growth factor receptor 3): Fgfr3<tm1.1Iwa>/Fgfr3<+> PMID:11406607; Fgfr3<tm4.1Cxd>/Fgfr3<+> PMID:10861287
- Fgfrl1 (fibroblast growth factor receptor-like 1): Fgfrl1<tm1.1Ptew>/Fgfrl1<tm1.1Ptew> PMID:19383940
- Flnb (filamin, beta): Flnb<tm1Vshn>/Flnb<tm1Vshn> PMID:17510210
- Glg1 (golgi apparatus protein 1): Glg1<tm1Brle>/Glg1<tm1Brle> PMID:20530870
- Hoxb (homeobox B cluster): Hoxb<tm1Brd>/Hoxb<tm1Brd> PMID:10885747
- Ift25 (intraflagellar transport 25): Ift25<tm1a(EUCOMM)Wtsi>/Ift25<tm1a(EUCOMM)Wtsi> PMID:22595669; Ift25<tm1b(EUCOMM)Wtsi>/Ift25<tm1b(EUCOMM)Wtsi> PMID:22595669
- Med31 (mediator complex subunit 31): Med31<l11Jus15>/Med31<l11Jus15> PMID:20347762
- Nabp2 (nucleic acid binding protein 2): Nabp2<tm1.2Nfel>/Nabp2<tm1.2Nfel> PMID:22940690; Nabp2<tm1.2Kkha>/Nabp2<tm1.2Kkha> PMID:23408915
- Nog (noggin): Nog<tm1Amc>/Nog<+> PMID:16598734
- Npr3 (natriuretic peptide receptor 3): Npr3<tm1Unc>/Npr3<tm1Unc> PMID:10377427
- Safb (scaffold attachment factor B): Safb<tm1So>/Safb<tm1So> PMID:15798188
- Smarcad1 (SNF2 related chromatin remodeling ATPase with DExD box 1): Smarcad1<tm1Gos>/Smarcad1<tm1Gos> PMID:10415348
- Sox9 (SRY (sex determining region Y)-box 9): Sox9<tm1Crm>/Sox9<+> PMID:11371614
- Trip11 (thyroid hormone receptor interactor 11): Trip11<m1Mawa>/Trip11<m1Mawa> PMID:20089971
- Trps1 (transcriptional repressor GATA binding 1): Trps1<tm1.1Shiv>/Trps1<tm1.1Shiv> PMID:12446778
- Xylt1 (xylosyltransferase 1): Xylt1<npo>/Xylt1<npo> PMID:24161523
